# Pancreatic Diseases

Organism: Homo sapiens
Source: Harmonizome dataset HuGE Navigator Gene-Phenotype Associations
Set type: phenotype
Association: gene-phenotype associations by automated GWAS curation
Measurement: genetic association by text-mining

Genes (10):
- ACE (angiotensin I converting enzyme)
- EPHX1 (epoxide hydrolase 1)
- SPINK1 (serine peptidase inhibitor Kazal type 1)
- APOE (apolipoprotein E)
- CFTR (CF transmembrane conductance regulator)
- UGT1A7 (UDP glucuronosyltransferase family 1 member A7)
- PRSS1 (serine protease 1)
- G6PC2 (glucose-6-phosphatase catalytic subunit 2)
- PDX1 (pancreatic and duodenal homeobox 1)
- IAPP (islet amyloid polypeptide)
